KIF18A
Homo sapiens, miEAA, miRTarBase mature

microRNAs (2):
hsa-miR-192-5p, hsa-miR-215-5p
